Relations of Homo sapiens TDRD15 in curated interaction databases, through Pathway Commons

TDRD15 interacts with ARL11 (BioGRID) [PMID 35844135]; FLNA (BioGRID) [PMID 26344197]; MCM2 (BioGRID) [PMID 25963833]; PTEN (BioGRID) [PMID 30631154]; RPLP0 (BioGRID) [PMID 26344197].